Compound: PD181726
Species: Homo sapiens
Database: Probes & Drugs

Targets (3):
- ABL2 (ABL proto-oncogene 2, non-receptor tyrosine kinase): biochemical pActivity 4.0
- ABL1 (ABL proto-oncogene 1, non-receptor tyrosine kinase): biochemical pActivity 4.0
- EGFR (epidermal growth factor receptor): cellular pActivity 6.0
